Transcription factor: MSANTD1 (Myb/SANT DNA binding domain containing 1)
Species: Homo sapiens
Database: ChEA3 tissue library, circulatory
Content: genes co-expressed with the factor in samples of this tissue

Co-expressed genes (300):
CYP8B1, USP29, CTB-134H23.3, ESRRB, LRRD1, AC069542.1, GP2, RPS12P26, NANOGP1, SHC1P2, OTUD6A, NOTO, TERB2, ZNF90P3, BOLA2P2, RP11-624J6.2, CPHL1P, FFAR4, C1orf210, RP11-1348G14.1, NPAP1P2, IL40, KNG1, STX1B, NUFIP1P1,
RP11-350G24.2, ARL5C, MTND1P10, G6PC1, CXCR2, CTD-3105H18.14, DNAJB7, GLRA1, SIGLEC14, AL356289.1, MAP1LC3C, RP11-244J10.1, RPS11P6, RP5-961K14.2, OR1AB1P, LGSN, ARHGAP42P4, HSPB9, GLB1L2, LRRC36, PRR27, RP11-333E13.4, CCDC198, FAM9B, PRLHR,
CLEC4C, TMEM150B, RP11-730A19.5, RBMY2FP, PIWIL2, NIFKP4, FADS6, WBP2NL, AGBL2, RP11-124D2.7, AC138517.6, SWSAP1, PTK6, SEC14L3, CFAP206, RP1-34L19.1, INGX, RP11-43P5.1, PGCKA1, CFAP107, ADARB2, TMEM169, CALHM1, RP11-428G5.7, TCAM1P,
NPM1P11, CTC-543D15.1, APOF, USP12PX, RP11-849F2.10, AC136616.1, RP11-244N20.7, METTL21EP, DPPA2, HSPE1P10, RP11-290L1.4, CHST9, CHRNB4, CTC-539A10.7, SETP9, CDC42P4, RP11-428P16.3, GSTT4, CCNI2, HOATZ, RAB39A, CRIPTO, C20orf144, CRB2, AL590762.6,
PCDHA10, KHDRBS2, MTND4P30, RP11-613F7.1, CYP4F62P, RASGRP4, RPL21P121, C8orf44, SCGB2A2, SLC25A51P3, SUMO1P2, RPL31P58, SETP16, BUB1B-PAK6, ARL6IP1P1, PAK5, VAX1, RP11-8J23.1, FOXI2, CTD-2325K12.1, ZNF726, CTD-2060C23.1, RP11-40G16.1, RAB6D, PPP1R27,
BMS1P13, RP11-451G4.2, MTND6P3, RPL7P20, NUTF2P2, AC018463.4, CBX1P1, RPL21P127, CDC42P3, SRCIN1, CTD-2515H24.1, AC016582.2, NKPD1, AC019109.1, RIMS2, ZNF962P, GCNT7, TM4SF20, PCSK2, AC009065.1, MAGIX, OSTCP1, RP11-255B23.1, AC083899.1, ATP8B3,
IPO5P1, BMS1P9, GPX1P2, MTFMT, CTC-512J14.7, GPR61, AC016712.1, B3GAT2, GALNT9, ADGRD2, NBEAP1, RP11-680E19.1, PP2D1, RNF222, RP11-324H7.1, SETP4, XKR5, MATK, SLC10A1, LRRC19, RP11-270M14.1, FSCN1P1, RPS6P20, CTD-2290C23.2, ODAPH,
IGHVII-20-3, RPSAP26, NLRP12, ACTBP8, CDC27P1, ZNF843, AC129778.2, PCDHB11, RP11-292B8.2, BRDT, NUGGC, LRRC34, PAICSP1, IZUMO1, MYO15A, ACTBP7, BMS1P11, NANOS1, SMPD3, GRAMD2A, HYKK, FAM110B, RP11-266I3.1, HNRNPKP3, RLIMP2,
RP11-58E21.1, FGD5P1, SYT5, ACTG1P21, TPTE2P6, IAPP, LANCL3, RP11-365F18.3, CDH3, SLC19A4P, RHBG, HSD17B13, ACTBP11, TSPAN19, RP11-462B18.1, SLC24A2, CTD-2192J16.17, AMD1P4, RP11-454F8.2, FERP1, MKRN9P, DNAJC5B, FAR2P1, C19orf67, NCR1,
BCL11A, FUT2, AC025335.1, PRSS8, ZNF490, CIBAR1P2, AC008132.13, LYPD5, TAFA2, CDC20B, AC002310.17, LRG1, NCMAP, ACTBP9, TNFRSF13C, CATSPERG, RSPH10B2, AC004692.5, UPB1, GCNT3, TUNAR, AC009967.3, TSLIG3C, WDR93, CDK7P1,
TAT, RP11-358L22.2, RP11-730G20.2, AP003068.18, RSPH10B, DNAJC28, GRM6, RP11-209M4.1, BACH2, KLHL35, LENG9, DLK2, ZNF333, HERPUD2, CCR4, RP11-44D5.1, RP11-515E23.1, CD37, RP11-12M9.4, RP11-339B9.1, RP1-190J20.2, PHF7, CDH17, KCNJ14, DNAH7,
AGBL3, EIF5AL1, RP5-859M6.1, HNRNPA1P40, CEPT1, ZC3H12B, TFR2, UNC79, RBFOX3, TBXA2R, LGI1, DYNLT4, GOLGA6L6, RP11-2I17.1, RPL7P32, KCNIP4, WDR83, TPTE2P2, FUT1, PTGES3L, PCDH11X, APOBEC3D, RUNDC3B, TMEM105, RAD17P2
